KLF13 human tf ARCHS4 coexpression
Homo sapiens, Enrichr library ARCHS4 TFs Coexp

Set type: genes whose expression correlates most with the named gene across public RNA-seq samples
Resource: http://amp.pharm.mssm.edu/archs4

Genes (299):
WAS INPP5D PRMT2IP RIPOR2 DOCK2 TAP2 FAM53B TGFB1 CTSS HCK KHNYN SBF1 CRTC2 TMC8 PTPN6 ICAM3 ADCY7 GRK2 WDTC1 ARHGAP45 ATXN7L3 CFP RELT RUNX3 DENND1C
SH3BP1 MEF2D ZNF710 TNK2 C11orf21 EVI2B BTN3A1 OGFR TGOLN2 RASAL3 ATP2A3 TEPSIN HLA-A CIC SMCR8 AKNA MYO1G TSC22D4 DOK3 MKNK2 AP5B1 LCP2 RALGDS ITGB2 HDAC7
TFEB MAN2A2 PSTPIP1 RPS6KA1 UBTF KDM2A FBRS FOSL2 ARHGEF2 SLC46A2 SLC12A6 PLCB2 TLN1 SIPA1 STAT5B NCKAP1L ADAM8 BTN3A3 MOB3A MYO1F LYN PBX2 SETD1B CTDSP2 CHD3
IL10RA PACS1 CYBB NADK CD300LB RASSF5 CTD-2207O23.3 PNPLA6 ARHGAP27 IQSEC1 ANXA6 CYTH4 ABCA7 PTK2B ARRB2 PKN1 WDR81 ARHGAP9 HCLS1 HDAC10 RBL2 STAT6 GRK6 TCIRG1 MPEG1
IL16 UPF1 MAP3K3 NOD2 DENND4B EML3 IL17RA IL6R CCDC88B TMC6 ARAP1 ZNF592 TBC1D10C NUP210 LDB1 PLEKHM2 UBALD2 REXO1 PIK3CD NRROS RNF44 ZNF865 SSH2 CD4 SNRNP70
ZBTB7B VASP ARHGEF1 PITPNM1 CCDC88C LRRC25 CYBC1 TNFRSF14 RNF166 PPP6R1 ADD1 GAK SAMHD1 ZZEF1 GNAI2 ZNF276 CSF2RB RASSF2 CSNK1G2 VSIR MARF1 ENGASE JADE2 TNFRSF1B TMEM63A
DIAPH1 ARRDC2 TEP1 TCF7 ABTB1 EVL CDKN1B KCNAB2 RASGRP2 GIMAP8 PLEKHO2 PPP1R9B ITPKB KLF2 SEPTIN9 LRCH4 RAPGEF1 MINK1 ITGAM ADAR ARHGAP4 ABHD17A PIK3R5 PTPRJ MLLT6
CSK FURIN TLE5 CDC42SE1 ISY1-RAB43 TBC1D2B SBNO2 ANXA11 STK10 LCP1 CTB-133G6.1 MAPKAPK2 SH3BP5L RNPEPL1 NFAM1 LSP1 NLRC5 LFNG EHBP1L1 EFHD2 GPSM3 NCF2 ALOX5 STIM1 CTDSP1
ATXN1L LENG8 SYNE3 STXBP2 DEF6 ZNF316 ANAPC2 PPP1R12C MAN2B1 AOAH IKZF1 CORO1A NOP53 AC093162.5 ZAP70 TRANK1 FAM78A XPO6 LAPTM5 MSN RAB35 TLR8 PREX1 DOCK8 FNBP1
ARHGAP30 SPOCK2 ADGRE5 HLA-E RAB43 FMNL1 SASH3 MGAT1 CARD11 DNM2 MYH9 PSD4 MICAL1 SRRM2 MCL1 DBNL ZDHHC18 AKAP17A SMAP2 TRAPPC14 RIN3 RASSF3 SF1 ARHGEF18 PRKCD
HLA-B IL4R USF2 TMEM127 TTC7A PBXIP1 RCSD1 NBEAL2 PARVG FGD3 PPM1M CCDC69 DGKZ NLRP1 TMEM259 ITGAL CYTH1 FCN1 APBB1IP HLA-C PPP1R18 USP19 MYO9B DDX17 RASA3
SPI1 SH3BP2 TAP1 CARMIL2 SEMA4D LRP10 TRAPPC10 STK40 RP11-488L18.4 FLI1 MAPK8IP3 KCNQ1 GMIP ETS1 CORO7 FGR TRIM25 TYK2 PPTC7 FOXO4 WIPF1 THEMIS2 MYO15B TXNIP
